GO term: procentriole
Species: Gallus gallus
Database: Gene Ontology annotations
Description: A cellular structure that is the site of a developing centriole, which will become a microtubule organizing center. During the canonical pathway of centriole duplication that occurs during the cell division cycle, procentrioles grow at the proximal ends of both mother and daughter centrioles. In the newly divided cells, the original mother and daughter centrioles become mother centrioles while the procentrioles become the new daughter centrioles. Procentrioles can also arise from de novo pathways that occur in multiciliated cells. In ciliated epithelial cells, numerous procentrioles arise form electron dense material referred to as fibrous granules and deuterosomes. The pathway of procentriole formation in multiciliated protists appears to be similar to that in mammalian multiciliated epithelium. In sperm of primitive land plants, multiple procentrioles are formed from a blepharoplast giving rise to multicilated sperm cells.
Identifier: GO:0120098
Parent terms: is a cellular anatomical structure; part of cytoplasm
Aspect: cellular component
Evidence codes: IEA electronic annotation

Genes annotated directly (3):
- CEP152 (centrosomal protein 152): located in, IEA
- CEP192 (centrosomal protein 192): located in, IEA
- PLK4 (polo like kinase 4): located in, IEA
